Organism: Homo sapiens
Source: Enrichr library UK Biobank GWAS v1
Set type: genes mapped to variants associated with a trait
Resource: https://www.ukbiobank.ac.uk/tag/gwas/

Genes (11):
UBR1, LMO3, MUC5B, SLC12A2, OR10Z1, ZDHHC9, AKR1E2, HERC2, PRL, ADAM22, NPLOC4

Set: Right cylindrical power 5087 raw
